# regulation of cardiac muscle cell contraction (GO:0086004)

Organism: Danio rerio
Source: FishEnrichr library GO Biological Process GeneRIF Predicted zscore
Set type: genes predicted for the term from their co-expression with genes already linked to it

Genes (84):
mcamb, zeb1b, pgk1, tgfb2, mylpfa, avpr1aa, dlst, col18a1a, tbx5a, nkx2-5, popdc1, fgf3, vdac2, actn2b, dusp6, jam3b, myo18aa, cap2, cav3, trpv4, chrnd, plod1a, atp2a1, fzd2, nppa,
aqp8a.1, mustn1b, popdc2, mef2ca, smyd1b, bmp10, stac3, myo18ab, dtnba, gata6, rbm24a, vgll4b, plxnb2a.1, tnnt2a, rapsn, rnf207b, mical2a, smad1, tmem88a, nppb, inppl1a, gata5, gas6, alcama, yap1,
akt2, actc2, hspb11, myh10, gata4, tmod4, hspb7, tpm4a, myo1cb, meis1b, ppp2r3a, cav1, cdon, tbx20, unc45b, vclb, cdh2, ism1, notch1b, lrrc39, nme2b.2, rock2a, fgfrl1a, rtn4a, uqcrb,
naca, heg1, msrb3, gapdh, ldb3a, kcnh6a, cdh5, tgfb3, trim63a
